20-hydroxy-leukotriene B4 omega oxidase activity
Mus musculus, Gene Ontology annotations

Catalysis of the reaction: 20-hydroxy-leukotriene B4 + O2 + reduced [NADPH-hemoprotein reductase] = 20-oxo-leukotriene B4 + H+ + 2 H2O + oxidized [NADPH-hemoprotein reductase].

Identifier: GO:0097258
Synonyms: 20-hydroxy-leukotriene B4 omega-oxidase activity
Parent terms: is a monooxygenase activity; is a oxidoreductase activity, acting on CH-OH group of donors
Aspect: molecular function
Evidence codes: ISO sequence orthology

Genes annotated directly (1):
- Cyp4f18 (cytochrome P450, family 4, subfamily f, polypeptide 18): enables, ISO
